copper ion import
Danio rerio, Gene Ontology annotations

The directed movement of copper ions into a cell or organelle.

Identifier: GO:0015677
Synonyms: copper ion uptake
Parent terms: is a copper ion transport
Aspect: biological process
Evidence codes: IBA biological aspect of ancestor

Genes annotated directly: involved in, IBA (4):
- atp7b (ATPase copper transporting beta)
- slc31a1 (solute carrier family 31 member 1)
- steap3 (STEAP family member 3, metalloreductase)
- steap4 (STEAP family member 4)
